Thuja plicata: curated Gene Ontology annotations
Source: UniProt-GOA
Evidence codes: IDA direct assay

(+)-lariciresinol biosynthetic process (biological process, GO:1902132)
- PLR_Tp2 (Bifunctional pinoresinol-lariciresinol reductase 2): involved in, IDA PMID:9872995
- PLR_Tp1 (Bifunctional pinoresinol-lariciresinol reductase 1): involved in, IDA PMID:9872995

(+)-lariciresinol catabolic process (biological process, GO:1902131)
- PLR_Tp2: involved in, IDA PMID:9872995

(+)-pinoresinol catabolic process (biological process, GO:1902125)
- PLR_Tp2: involved in, IDA PMID:9872995
- PLR_Tp1: involved in, IDA PMID:9872995

(+)-secoisolariciresinol biosynthetic process (biological process, GO:1902135)
- PLR_Tp1: involved in, IDA PMID:9872995

(-)-lariciresinol biosynthetic process (biological process, GO:1902129)
- PLR_Tp2: involved in, IDA PMID:9872995
- PLR_Tp1: involved in, IDA PMID:9872995

(-)-lariciresinol catabolic process (biological process, GO:1902128)
- PLR_Tp1: involved in, IDA PMID:9872995

(-)-pinoresinol catabolic process (biological process, GO:1902123)
- PLR_Tp2: involved in, IDA PMID:9872995
- PLR_Tp1: involved in, IDA PMID:9872995

(-)-secoisolariciresinol biosynthetic process (biological process, GO:1902138)
- PLR_Tp2: involved in, IDA PMID:9872995

lignan biosynthetic process (biological process, GO:0009807)
- PLR_Tp2: involved in, IDA PMID:9872995
- PLR_Tp1: involved in, IDA PMID:9872995

lariciresinol reductase activity (molecular function, GO:0010284)
- PLR_Tp2: enables, IDA PMID:9872995
- PLR_Tp1: enables, IDA PMID:9872995

pinoresinol reductase activity (molecular function, GO:0010283)
- PLR_Tp2: enables, IDA PMID:9872995
- PLR_Tp1: enables, IDA PMID:9872995
